GO term: ribosomal large subunit biogenesis
Species: Caenorhabditis elegans
Database: Gene Ontology annotations
Description: A cellular process that results in the biosynthesis of constituent macromolecules, assembly, and arrangement of constituent parts of a large ribosomal subunit; includes transport to the sites of protein synthesis.
Identifier: GO:0042273
Synonyms: ribosomal large subunit biogenesis and assembly
Parent terms: is a ribonucleoprotein complex biogenesis; part of ribosome biogenesis
Child terms with annotated genes: ribosomal large subunit assembly (12); maturation of LSU-rRNA (26)
Aspect: biological process
Evidence codes: IBA biological aspect of ancestor; IEA electronic annotation

Genes annotated directly (4):
- F10E7.5 (Ribosome assembly factor mrt4): involved in, IBA; IEA
- pro-3 (Protein SDA1 homolog): involved in, IEA; IBA
- T06E6.1 (WD repeat-containing protein 74): involved in, IEA; IBA
- znf-622 (C2H2-type domain-containing protein): involved in, IBA; IEA

Genes annotated directly: involved in, IEA (5):
eif-6, bop-1, lpd-7, wdr-12, C16A3.6

Genes annotated directly: involved in, IBA (11):
C18A3.3, C43E11.9, cdc-48.3, gldi-11, nog-1, nol-16, pro-2, rpl-14, rpl-35A, rrsr-1, rsl-24D1

Further genes annotated to more specific terms (29):
nol-53, rpl-5, W09C5.1, rpl-7, F53E10.6, rpl-37.1, Y6B3B.9, Y94H6A.5, mtg-1, zhit-3, Y54E10A.10, rpl-7A, rpl-35, lpd-6, ZK512.2, nsun-2, mals-1, rpl-37.2, K12H4.3, nsun-1, B0511.6, F44G4.1, tsr-2, F45G2.9, H06I04.3,
C04H5.1, nol-9, rbm-34, F55F10.1
